RUVBL1 (Homo sapiens): relations recorded in curated interaction databases (part 2 of 2)

RUVBL1 interacts with NUPR1 (BioGRID) [PMID 32780723]; NXF1 (BioGRID) [PMID 22658674]; OAZ1 (BIND) [PMID 15829968]; OBSL1 (BioGRID) [PMID 24711643]; OFD1 (IntAct/BioGRID) [PMID 17761535]; OGT (BioGRID) [PMID 32994395]; ORC2 (IntAct) [PMID 20808282]; OVOL2 (BioGRID) [PMID 35896951]; PABPC1 (BioGRID) [PMID 20371770]; PABPC3 (BioGRID) [PMID 33961781]; PAGE4 (BioGRID) [PMID 32698014]; PAK1 (IntAct/BioGRID) [PMID 31980649]; PAK4 (IntAct) [PMID 29100370]; PAN2 (BioGRID) [PMID 23398456]; PARP1 (IntAct) [PMID 24463511]; PC (BIND) [PMID 15829968]; PCBP1 (BioGRID) [PMID 17643375]; PCBP2 (BioGRID) [PMID 17643375]; PCBP3 (BioGRID) [PMID 17643375, 34133714]; PCDHGA6 (BioGRID) [PMID 33961781]; PDRG1 (IntAct/BioGRID) [PMID 28514442, 33961781, 35271311]; PELI3 (BioGRID) [PMID 33961781]; PELO (IntAct/BioGRID) [PMID 17353931]; PELP1 (BioGRID) [PMID 26344197, 35831314]; PFDN2 (BioGRID) [PMID 33961781, 35831314].
RUVBL1 interacts with PFDN6 (BioGRID) [PMID 35271311]; PGR (IntAct) [PMID 33846359]; PHB1 (BioGRID) [PMID 27025967]; PHLPP1 (BioGRID) [PMID 33397691]; PIH1D1 (IntAct/BioGRID) [PMID 17636026, 17643375, 20371770, 24656813, 25404746, 26186194 and 5 more]; PIN1 (BIND) [PMID 15829968]; PLEKHA4 (BioGRID) [PMID 31091453]; PLEKHB1 (BIND) [PMID 15829968]; PLEKHG1 (BioGRID) [PMID 32203420]; PLEKHG4 (BioGRID) [PMID 32203420]; PLG (HPRD) [PMID 11027681]; PLSCR4 (IntAct) [PMID 16230350]; PML (BioGRID) [PMID 18087039]; PMS2 (BioGRID) [PMID 17148452]; PNKP (BIND) [PMID 15829968]; POLR1A (IntAct/BioGRID) [PMID 26496610]; POLR1C (BioGRID) [PMID 26344197]; POLR1D (BioGRID) [PMID 35271311]; POLR2B (BioGRID) [PMID 28561026, 35271311]; POLR2E (IntAct/BioGRID) [PMID 20371770, 35271311, 35831314]; POLR2H (BioGRID) [PMID 35271311]; POLR2K (BioGRID) [PMID 35271311]; POLR3A (IntAct/BioGRID) [PMID 28514442, 33961781]; PPARG (BioGRID) [PMID 30699358]; PPME1 (BioGRID) [PMID 26499835].
RUVBL1 interacts with PPP1CA (IntAct/BioGRID) [PMID 26186194, 28330616, 28514442, 29669786, 31738558]; PPP1CC (BioGRID) [PMID 30344098]; PPP1R12A (BioGRID) [PMID 35831314]; PPP6R3 (BioGRID) [PMID 35831314]; PPT1 (BioGRID) [PMID 26217791]; PRC1 (BioGRID) [PMID 31586073]; PRCP (BIND) [PMID 15829968]; PREP (BioGRID) [PMID 35831314]; PRKAB2 (IntAct) [PMID 24625528]; PRKDC (IntAct/DIP/BioGRID) [PMID 20080577, 20371770, 20808282, 24463511]; PRKN (BioGRID) [PMID 24244333, 35256949, 35509820, 35987950]; PRMT1 (BioGRID) [PMID 34728620, 35831314]; PRMT5 (BioGRID) [PMID 35831314]; PRPF31 (BioGRID) [PMID 26275778, 35831314]; PRPF4 (BioGRID) [PMID 35831314]; PRPF8 (BioGRID) [PMID 28515276, 28561026, 34079125]; PSMA3 (BioGRID) [PMID 22079093]; PSMC3 (BioGRID) [PMID 22939629, 35831314]; PSMC4 (BIND) [PMID 15829968]; PSMC6 (BioGRID) [PMID 22939629]; PSMD1 (BioGRID) [PMID 35831314]; PSMD2 (BioGRID) [PMID 35831314]; PSMD3 (BioGRID) [PMID 35831314]; PSME1 (BioGRID) [PMID 35831314]; PSTPIP1 (IntAct/BioGRID) [PMID 17353931].
RUVBL1 interacts with PTGES3 (BioGRID) [PMID 35271311]; PYGM (BIND) [PMID 15829968]; QPCTL (BIND) [PMID 15829968]; RAD18 (BioGRID) [PMID 27377895]; RAD50 (IntAct) [PMID 20808282]; RAF1 (BioGRID) [PMID 36244648]; RAMP2 (HPRD) [PMID 16230350]; RARA (BioGRID) [PMID 18087039]; RASGRP2 (BIND) [PMID 15829968]; RBBP4 (DIP/BioGRID) [PMID 20080577, 35831314]; RBBP5 (BioGRID) [PMID 35831314]; RBBP7 (DIP/BioGRID) [PMID 20080577, 35831314]; RBL1 (BIND) [PMID 15829968]; RBM39 (BioGRID) [PMID 28302793]; RBM8A (IntAct/BioGRID) [PMID 20371770]; RCHY1 (BioGRID) [PMID 34091597]; RCOR1 (BioGRID) [PMID 35831314]; RECQL4 (BioGRID) [PMID 29229926]; RELA (BIND/IntAct) [PMID 14743216, 15829968]; RELB (IntAct) [PMID 14743216]; RIN3 (BioGRID) [PMID 32552912]; RIOK1 (BioGRID) [PMID 21081503]; RIPK1 (IntAct) [PMID 25857266]; RIPK3 (IntAct) [PMID 14743216]; RNF113A (BioGRID) [PMID 35819319].
RUVBL1 interacts with RNF2 (BioGRID) [PMID 24457600]; RNF43 (BioGRID) [PMID 35676246]; RNU4-1 (BioGRID) [PMID 26275778]; RO60 (BioGRID) [PMID 35831314]; RORA (IntAct/DIP/BioGRID) [PMID 18087039]; RPAP3 (IntAct/BioGRID) [PMID 19450687, 20371770, 25036637, 28514442, 28561026, 29662061 and 4 more]; RPS3A (BioGRID) [PMID 35831314]; RPS6KB2 (BioGRID) [PMID 25324306]; RPS9 (BIND) [PMID 15829968]; RPTOR (BioGRID) [PMID 25940091]; RRM1 (BIND) [PMID 15829968]; RUFY1 (BioGRID) [PMID 36282215]; RUVBL2 (IntAct/DIP/BioGRID/HPRD) [PMID 10524211, 10966108, 11080158, 12963728, 14615539, 14966270 and 32 more]; SARS2 (BIND) [PMID 15829968]; SDCCAG8 (IntAct) [PMID 29959317]; SERPINB13 (BIND) [PMID 15829968]; SF1 (BIND) [PMID 15829968]; SH3BGRL (IntAct/BioGRID) [PMID 31980649]; SHC1 (BioGRID) [PMID 19380743]; SHQ1 (IntAct/BioGRID) [PMID 28514442, 28561026, 33961781]; SIGLEC12 (BIND) [PMID 15829968]; SIRT3 (BioGRID) [PMID 31108370]; SIRT6 (BioGRID) [PMID 24169447, 34244565]; SKP1 (BioGRID) [PMID 35831314]; SKP2 (IntAct/BioGRID/HPRD) [PMID 14615539, 28514442].
RUVBL1 interacts with SLC1A2 (BIND) [PMID 15829968]; SLC25A1 (BioGRID) [PMID 27684187]; SLC25A10 (BioGRID) [PMID 33961781]; SLC3A2 (BIND) [PMID 15829968]; SLC6A5 (BIND) [PMID 15829968]; SLFN11 (BioGRID) [PMID 33536335, 33863777]; SLK (BioGRID) [PMID 35271311]; SMAP2 (BioGRID) [PMID 29395067]; SMARCA1 (BioGRID) [PMID 22939629]; SMARCA2 (BioGRID) [PMID 11839798]; SMARCA5 (BioGRID) [PMID 22939629, 26344197]; SMARCAD1 (BioGRID) [PMID 21549307]; SMARCC1 (BioGRID) [PMID 35831314]; SMARCC2 (BioGRID) [PMID 22939629, 35831314]; SMC2 (BioGRID) [PMID 35831314]; SMC4 (BioGRID) [PMID 35831314]; SMG1 (IntAct/BioGRID) [PMID 20371770]; SMG8 (IntAct/BioGRID) [PMID 20371770]; SMG9 (IntAct/BioGRID) [PMID 20371770]; SMNDC1 (IntAct/BioGRID) [PMID 17353931]; SNAI1 (BioGRID) [PMID 29331416]; SNCA (BioGRID) [PMID 36634849]; SNIP1 (BioGRID) [PMID 30404004]; SNRNP200 (BioGRID) [PMID 28561026]; SNRNP40 (BioGRID) [PMID 35831314].
RUVBL1 interacts with SNRNP70 (BioGRID) [PMID 29802200]; SNRPA (BIND) [PMID 15829968]; SNRPD1 (BioGRID) [PMID 26344197]; SNRPD2 (BIND) [PMID 15829968]; SNU13 (BioGRID) [PMID 25404746]; SNW1 (IntAct/BioGRID) [PMID 20467437]; SOD1 (IntAct/BioGRID) [PMID 29128334]; SOX2 (BioGRID) [PMID 21532573]; SPAG9 (BioGRID) [PMID 35831314]; SPI1 (BIND) [PMID 15829968]; SPRTN (BioGRID) [PMID 33567341]; SPTBN4 (BIND) [PMID 15829968]; SRCAP (IntAct/BioGRID/HPRD) [PMID 15647280, 16230350, 22939629, 24463511, 28514442, 28561026 and 3 more]; SRI (BioGRID) [PMID 17643375]; SRSF11 (BioGRID) [PMID 26344197]; SRSF2 (BioGRID) [PMID 22939629]; SSRP1 (IntAct) [PMID 24463511]; STAP1 (HPRD) [PMID 14615539]; STAU1 (BioGRID) [PMID 30948266, 36232890]; STIP1 (BioGRID) [PMID 33239621]; STMN1 (IntAct) [PMID 25857266]; STOM (BioGRID) [PMID 10524211]; STXBP5 (IntAct/BioGRID) [PMID 30021884]; SUMO2 (BioGRID) [PMID 19394292, 32786267]; SUPT16H (IntAct) [PMID 24463511].
RUVBL1 interacts with SUPT6H (BioGRID) [PMID 33961781]; SWSAP1 (IntAct) [PMID 31665741]; SYNCRIP (IntAct) [PMID 20808282]; SYT8 (BIND) [PMID 15829968]; TAB1 (IntAct) [PMID 14743216]; TAB2 (IntAct) [PMID 14743216]; TAF15 (BioGRID) [PMID 29884807]; TAF4 (BioGRID) [PMID 35831314]; TAF6 (BioGRID) [PMID 35831314]; TAF7 (BioGRID) [PMID 35831314]; TAF9 (BioGRID) [PMID 17636026]; TANGO6 (BioGRID) [PMID 28561026, 35271311]; TBC1D17 (BIND) [PMID 15829968]; TBK1 (IntAct) [PMID 14743216]; TBP (BioGRID/HPRD) [PMID 9843967]; TBXA2R (BIND) [PMID 15829968]; TCF3 (IntAct) [PMID 16230350]; TCN1 (BIND) [PMID 15829968]; TELO2 (IntAct/BioGRID) [PMID 20371770, 20801936]; TERC (IntAct/BioGRID) [PMID 18358808]; TERT (IntAct/BioGRID/HPRD) [PMID 18358808]; TEX101 (IntAct/BioGRID) [PMID 30097533]; TFCP2 (BioGRID) [PMID 31501420]; TFPT (BIND/IntAct/BioGRID) [PMID 15829968, 17721549, 28514442, 33961781]; TGFB1 (BIND/BioGRID) [PMID 15829968, 27684187].
RUVBL1 interacts with TGOLN2 (BioGRID) [PMID 35696571]; TIPARP (BioGRID) [PMID 35439318]; TK1 (IntAct/BioGRID) [PMID 21900206]; TMED9 (BioGRID) [PMID 22939629]; TMEM41B (BIND) [PMID 15829968]; TMPO (BioGRID) [PMID 28902428]; TNFRSF1A (IntAct) [PMID 14743216]; TNFSF13 (BioGRID) [PMID 33961781]; TNFSF14 (BioGRID) [PMID 33961781]; TNIP2 (BioGRID) [PMID 27609421]; TNPO1 (BioGRID) [PMID 35831314]; TNPO2 (BioGRID) [PMID 35831314]; TP53 (IntAct) [PMID 25857266]; TP53BP1 (BioGRID) [PMID 35831314]; TRAF2 (IntAct) [PMID 14743216]; TRAF6 (IntAct) [PMID 17353931]; TRIM25 (IntAct) [PMID 22810585]; TRIM28 (BioGRID) [PMID 25882849, 29955894, 32068487]; TRIM29 (BioGRID) [PMID 26095369]; TRIM33 (IntAct) [PMID 20603019]; TRIM5 (BIND) [PMID 15829968]; TRIM6 (BIND) [PMID 15829968]; TRIM67 (BioGRID) [PMID 36215168]; TRIP4 (BioGRID) [PMID 27684187]; TRMU (BioGRID) [PMID 33961781].
RUVBL1 interacts with TROAP (HPRD) [PMID 16230350]; TRRAP (IntAct/BioGRID/HPRD) [PMID 11839798, 12963728, 14966270, 15647280, 16230350, 20371770 and 7 more]; TSC1 (BioGRID) [PMID 28561026]; TSEN34 (BIND) [PMID 15829968]; TSPAN32 (BIND) [PMID 15829968]; TSR1 (BioGRID) [PMID 35831314]; TSSC4 (BioGRID) [PMID 28561026]; TTI1 (IntAct/BioGRID) [PMID 17643375, 20371770, 20801936, 28561026]; TTI2 (IntAct/BioGRID) [PMID 20801936]; TTYH1 (BIND) [PMID 15829968]; TUBA1A (IntAct/BioGRID) [PMID 20371770, 25437307, 27291054]; TUBA1B (BioGRID) [PMID 35831314]; TUBA4A (BioGRID) [PMID 26344197]; TUBB (BioGRID) [PMID 20371770, 33961781]; TUBB2A (BioGRID) [PMID 33961781]; TUBB3 (IntAct) [PMID 27291054]; TUBB4B (BioGRID) [PMID 26344197, 35831314]; TXNIP (BioGRID) [PMID 31669268]; TYK2 (IntAct/BioGRID) [PMID 25852190]; U2AF2 (BioGRID) [PMID 26641092, 35831314]; UBC (BioGRID) [PMID 16196087]; UBE2I (IntAct/DIP/BioGRID) [PMID 18087039, 34133714]; UBE2L6 (BioGRID) [PMID 27684187]; UBE2M (BioGRID) [PMID 28581483]; UBE2O (BioGRID) [PMID 36273042].
RUVBL1 interacts with UBQLN2 (BioGRID) [PMID 30442662]; UBXN6 (BioGRID) [PMID 22337587]; UCHL5 (IntAct/BioGRID) [PMID 17721549, 18922472, 28514442, 33961781, 35271311, 35831314]; UFL1 (BioGRID) [PMID 32807901]; UPF1 (IntAct/BioGRID) [PMID 20371770, 28561026]; UPF2 (IntAct) [PMID 20371770]; URI1 (IntAct/BioGRID/HPRD) [PMID 14615539, 15923622, 20371770, 23667685, 27780869, 28514442 and 4 more]; USP10 (BioGRID) [PMID 32382008]; USP15 (BioGRID) [PMID 35831314]; USP47 (BioGRID) [PMID 35831314]; USP49 (BioGRID) [PMID 23824326]; USP9X (BioGRID) [PMID 22544753]; UVRAG (BIND) [PMID 15829968]; UXT (IntAct/BioGRID) [PMID 14615539, 28514442, 31738558, 33961781]; VARS1 (BioGRID) [PMID 35831314]; VAT1 (BioGRID) [PMID 35831314]; VAV1 (BioGRID) [PMID 32203420]; VCP (BioGRID) [PMID 35562734, 35831314]; VDAC1 (IntAct/BioGRID) [PMID 29128334]; VIRMA (BioGRID) [PMID 29507755]; VPS72 (IntAct/BioGRID/HPRD) [PMID 15647280, 16230350, 22939629, 24463511, 28514442, 33961781 and 2 more]; WDCP (IntAct/BioGRID) [PMID 17353931, 18218781, 28514442, 28561026, 33961781, 35271311]; WDR5 (IntAct/BioGRID) [PMID 15960975, 33022573, 35831314]; WEE1 (BIND) [PMID 15829968]; WWC2 (IntAct) [PMID 17353931].
RUVBL1 interacts with WWP2 (BioGRID) [PMID 31048545]; XAB2 (BIND) [PMID 15829968]; XPO1 (BioGRID) [PMID 26673895]; XRCC5 (IntAct/DIP) [PMID 20080577, 24463511]; XRCC6 (IntAct/DIP/BioGRID) [PMID 20080577, 24463511, 30585729]; YAP1 (BioGRID) [PMID 27684187, 31501420]; YEATS4 (IntAct/BioGRID/HPRD) [PMID 12963728, 14966270, 15647280, 16230350, 17643375, 24463511 and 4 more]; YIF1A (HPRD) [PMID 12963728]; YWHAZ (IntAct) [PMID 15161933]; YY1 (IntAct/BioGRID) [PMID 17721549, 18026119, 24990942, 27705803, 28514442, 33961781 and 2 more]; ZBTB7A (BioGRID) [PMID 26446488]; ZC3H18 (BioGRID) [PMID 29298432]; ZNF302 (BIND) [PMID 15829968]; ZNF598 (BioGRID) [PMID 28685749]; ZNF610 (BIND) [PMID 15829968]; ZNF613 (BIND) [PMID 15829968]; ZNF880 (BIND) [PMID 15829968]; ZNHIT1 (IntAct/BioGRID/HPRD) [PMID 15647280, 16230350, 24463511, 28514442, 28561026, 33961781 and 2 more]; ZNHIT2 (IntAct/BioGRID) [PMID 28514442, 28515276, 28561026, 32296183, 33961781]; ZNHIT3 (IntAct/BioGRID) [PMID 28514442, 33961781]; ZNHIT6 (IntAct/BioGRID) [PMID 25404746, 28514442, 33961781]; ZPR1 (BIND) [PMID 15829968]; ZRANB1 (BioGRID) [PMID 35944360].
RUVBL1 is in a complex with ACTB (IntAct/CORUM) [PMID 11509179, 12963728, 14681455, 14966270, 15647280, 27153538]; ACTL6A (IntAct/CORUM) [PMID 10882073, 10966108, 11509179, 11839798, 12963728, 14681455 and 17 more]; ACTR5 (IntAct/CORUM) [PMID 14681455, 16230350, 20971067, 21303910, 23979016, 24792115 and 5 more]; ACTR6 (IntAct/CORUM) [PMID 14681455, 15647280, 16634648, 17101442, 25176633]; ACTR8 (IntAct/CORUM) [PMID 14681455, 16230350, 20971067, 21303910, 23979016, 24792115 and 5 more]; ASH2L (CORUM) [PMID 15960975]; BRD8 (IntAct/CORUM) [PMID 12963728, 14681455, 14966270, 15647280, 16387653, 27153538]; C17orf49 (CORUM) [PMID 15960975]; CHD8 (CORUM) [PMID 15960975]; CUL1 (CORUM) [PMID 14615539]; DMAP1 (IntAct/CORUM) [PMID 12963728, 14681455, 14966270, 15647280, 16387653, 16634648 and 3 more]; DNAAF2 (IntAct) [PMID 14681455, 29844425]; E2F6 (CORUM) [PMID 15960975]; EAF2 (CORUM) [PMID 15647280]; EP400 (IntAct/CORUM) [PMID 11509179, 12963728, 14681455, 14966270, 15647280, 16387653 and 1 more]; EPC1 (IntAct/CORUM) [PMID 12963728, 14681455, 14966270, 15647280, 16387653, 27153538]; EPC2 (IntAct/CORUM) [PMID 12963728, 14681455, 14966270, 15647280, 16387653, 27153538]; H2AZ1 (CORUM) [PMID 15647280]; HCFC1 (CORUM) [PMID 15960975]; HSPA4 (CORUM) [PMID 15960975]; ING3 (IntAct/CORUM) [PMID 12963728, 14681455, 14966270, 15647280, 16387653, 27153538]; INO80 (IntAct/CORUM) [PMID 14681455, 16230350, 20971067, 21303910, 23979016, 24792115 and 5 more]; INO80B (IntAct/CORUM) [PMID 14681455, 16230350, 20971067, 21303910, 23979016, 24792115 and 5 more]; INO80C (IntAct/CORUM) [PMID 14681455, 15960975, 16230350, 20971067, 21303910, 23979016 and 6 more]; INO80D (IntAct/CORUM) [PMID 14681455, 16230350, 20971067, 21303910, 23979016, 24792115 and 5 more].
RUVBL1 is in a complex with INO80E (IntAct/CORUM) [PMID 14681455, 16230350, 20971067, 21303910, 23979016, 24792115 and 5 more]; KANSL1 (CORUM) [PMID 15960975]; KAT5 (IntAct/CORUM) [PMID 10966108, 12963728, 14681455, 14966270, 15647280, 16387653 and 1 more]; KAT8 (CORUM) [PMID 15960975]; KMT2A (CORUM) [PMID 15960975]; LAS1L (CORUM) [PMID 15960975]; MBTD1 (IntAct) [PMID 12963728, 14681455, 14966270, 15647280, 27153538]; MCRS1 (IntAct/CORUM) [PMID 14681455, 15960975, 16230350, 20971067, 21303910, 23979016 and 6 more]; MEAF6 (IntAct/CORUM) [PMID 12963728, 14681455, 14966270, 15647280, 16387653, 27153538]; MGAM (CORUM) [PMID 15960975]; MORF4L1 (IntAct/CORUM) [PMID 12963728, 14681455, 14966270, 15647280, 16387653, 27153538]; MORF4L2 (IntAct/CORUM) [PMID 12963728, 14681455, 14966270, 15647280, 27153538]; MRGBP (IntAct/CORUM) [PMID 12963728, 14681455, 14966270, 15647280, 27153538]; MYC (CORUM) [PMID 10882073, 11839798]; NFRKB (IntAct/CORUM) [PMID 14681455, 16230350, 20971067, 21303910, 23979016, 24792115 and 5 more]; PELP1 (CORUM) [PMID 15960975]; PFDN2 (CORUM) [PMID 14615539]; PHF20 (CORUM) [PMID 15960975]; PIH1D1 (IntAct) [PMID 14681455, 29662061, 31738558]; PIH1D2 (IntAct) [PMID 14681455, 29844425, 31738558]; POLR2E (CORUM) [PMID 14615539]; PRPF31 (CORUM) [PMID 15960975]; RBBP5 (CORUM) [PMID 15960975]; RNF2 (CORUM) [PMID 15960975]; RPAP3 (IntAct) [PMID 14681455, 29662061, 29844425, 31738558].
RUVBL1 is in a complex with RUVBL2 (IntAct/CORUM) [PMID 10882073, 10966108, 11509179, 11839798, 12963728, 14615539 and 21 more]; SENP3 (CORUM) [PMID 15960975]; SKP1 (CORUM) [PMID 14615539]; SKP2 (CORUM) [PMID 14615539]; SPAG1 (IntAct) [PMID 14681455, 29844425, 31738558]; SRCAP (IntAct/CORUM) [PMID 14681455, 14966270, 15647280, 16634648, 17101442, 25176633]; STAP1 (CORUM) [PMID 14615539]; TAF1 (CORUM) [PMID 15960975]; TAF4 (CORUM) [PMID 15960975]; TAF6 (CORUM) [PMID 15960975]; TAF7 (CORUM) [PMID 15960975]; TAF9 (CORUM) [PMID 15960975]; TCF3 (CORUM) [PMID 16230350]; TEX10 (CORUM) [PMID 15960975]; TFPT (IntAct) [PMID 14681455, 20971067, 21303910, 23979016, 24792115, 25016522 and 4 more]; TRRAP (IntAct/CORUM) [PMID 10882073, 10966108, 11509179, 11839798, 12963728, 14681455 and 4 more]; UCHL5 (IntAct) [PMID 14681455, 20971067, 21303910, 23979016, 24792115, 25016522 and 4 more]; URI1 (CORUM) [PMID 14615539]; VPS72 (IntAct/CORUM) [PMID 12963728, 14681455, 14966270, 15647280, 16634648, 17101442 and 2 more]; WDR5 (CORUM) [PMID 15960975]; YEATS4 (IntAct/CORUM) [PMID 12963728, 14681455, 14966270, 15647280, 16387653, 16634648 and 3 more]; YY1 (IntAct) [PMID 14681455, 20971067, 21303910, 23979016, 24792115, 25016522 and 4 more]; ZNHIT1 (IntAct/CORUM) [PMID 14681455, 15647280, 16634648, 17101442, 25176633].